positive regulation of post-embryonic development (GO:0048582)
Caenorhabditis elegans, WormEnrichr library Coexpression Predicted GO Biological Process 2018

Set type: genes predicted for the term from their co-expression with genes already linked to it

Genes (199):
aat-6 abce-1 abhd-3.2 AC3.5 acaa-2 acl-7 acn-1 aco-1 acox-1.1 acox-1.2 acox-1.4 acox-1.6 acox-3 act-5 acy-3 adt-2 ahcy-1 alp-1 amt-4 apy-1 aqp-7 asb-2 asg-2 asp-2 atad-3
B0303.11 bas-1 bcat-1 bckd-1A bre-1 C05C8.7 C14H10.3 C18B2.5 C26B9.5 C31H5.6 C45E5.1 catp-5 ceh-18 cept-1 col-128 copd-1 coq-1 coq-8 cox-15 cpna-1 cpr-5 cpt-2 cpz-2 cri-3 csq-1
ctl-2 ctsa-2 ctsa-3.1 ctsa-4.1 cyc-1 daf-22 daf-9 dhcr-24 dhs-28 dpy-5 dpy-8 dpyd-1 ech-4 ech-5 eelo-2 eff-1 elo-1 elo-2 elo-3 erm-1 etfa-1 ets-4 F09E5.3 F56F10.1 fbl-1
fbp-1 fozi-1 gas-1 gba-1 gcp-2.1 gfm-1 gly-5 gob-1 gon-1 got-1.2 gpd-2 gpd-3 gsnl-1 gta-1 haao-1 hacl-1 haf-4 haf-9 har-1 hpd-1 hphd-1 immt-1 inx-16 K02F3.2 K02G10.5
K12H4.7 kat-1 kgb-1 klf-1 ldp-1 let-754 lev-11 lonp-2 mans-2 maoc-1 mca-2 mdh-2 mec-5 meic-1 mlc-1 mlt-7 mppa-1 mrp-3 mthf-1 mup-2 mxl-3 myrf-1 nas-37 nduf-9 ndus-8
nekl-3 nhl-1 nhr-8 nhx-2 nhx-8 nhx-9 nkb-3 nspg-6 nuo-5 oatr-1 pat-12 pcp-1 pcp-2 pcp-3 pcp-4 pept-1 pgp-3 phb-1 phb-2 pmt-2 prdh-1 ptr-1 R07E3.1 R102.4 ram-2
rhr-1 rol-6 sams-1 sdha-1 sec-23 sgk-1 slc-25A10 slc-36.2 sma-5 smp-2 snf-3 soc-2 spl-1 sptl-1 sqt-1 sqt-2 srf-3 strt-10 T12E12.6 T16G12.1 tatn-1 tdo-2 tmem-135 tnt-2 tpi-1
trak-1 tufm-1 ucr-1 unc-27 unc-52 vha-12 vha-14 vha-16 vha-20 vha-4 vha-5 vha-6 wah-1 Y16B4A.2 Y32F6A.4 Y32F6B.1 Y38F2AR.12 Y47G6A.19 Y7A5A.1 ZC190.4 ZC434.9 zipt-13 zipt-2.1 zmp-2
